Disease: MENTAL RETARDATION, AUTOSOMAL DOMINANT 12
Species: Homo sapiens
Database: DisGeNET, curated associations
UMLS: C3281201
Class: Disease or Syndrome

Associated genes (5):
- ARID1B (AT-rich interaction domain 1B): score 0.60; GENOMICS_ENGLAND; 2 papers
- ARID1A (AT-rich interaction domain 1A): score 0.40; GENOMICS_ENGLAND; 0 papers
- SMARCA2 (SWI/SNF related BAF chromatin remodeling complex subunit ATPase 2): score 0.30; GENOMICS_ENGLAND; 1 papers
- SMARCA4 (SWI/SNF related BAF chromatin remodeling complex subunit ATPase 4): score 0.30; GENOMICS_ENGLAND; 1 papers
- SMARCE1 (SWI/SNF related BAF chromatin remodeling complex subunit E1): score 0.30; GENOMICS_ENGLAND; 1 papers
